chr13 108388133 108388366
Sus scrofa, miEAA, miRBase Cluster precursor

microRNAs (2):
ssc-mir-15b, ssc-mir-16-1
